# AKNA (AT-hook transcription factor)

Organism: Homo sapiens
Source: ChEA3 tissue library, circulatory
Content: genes co-expressed with the factor in samples of this tissue

Co-expressed genes (300):
GRAP2, CD6, SASH3, CLEC2D, NCF1, CORO1A, BCL11B, RUNX3, GLCCI1, FGD3, RASSF5, CD247, BIN2, SNTN, PTPRC, CD96, NBPF9, IL7R, SEMA4D, RP3-370M22.8, TENT5C, CLEC5A, EVI2A, PLA2G2C, CXCR6,
ARAP2, RP11-325O24.5, TASL, GPR132, ZNF157, CD5, ITGB2, MS4A6A, AUTS2, P2RY10, TMC8, FAM177B, CD48, SYCP2, ICOS, DEF6, RPL37P6, PIK3R6, PVRIG, SEMA4A, CEACAM4, AC093826.1, PAEP, ASZ1, EREG,
BARX2, HLA-DQB1, CD2, CTD-3193K9.1, ATP5MKP1, RP11-507M3.1, AL049794.1, SPMIP5, UGT2B4, MORF4L1P5, TBC1D10C, MIA, HSH2D, FASLG, ZSCAN10, RPL23AP89, STMND1, SLA, CALM1P1, AP001052.1, PBX4, AL645728.1, AC093142.2, AC073610.5, RPL11P5,
NBPF2P, RP11-269C4.1, AC098614.1, RP11-346C16.1, RP11-67P15.1, EXD1, CLNK, IGHVII-23-1, WFDC8, RPL23AP69, SH2D2A, RPS20P1, FAM178B, RP11-377K22.2, RP11-553E24.1, TERB1, NEU4, RNF125, RP11-10F11.4, RP11-548H18.2, SRRM1P3, BATF, AL049758.2, RP11-346C16.4, CTD-2218G20.1,
IL12RB1, RP5-1052M9.1, TMPRSS3, RPS7P6, RP11-339A11.1, CREM, RP11-174N3.4, RP11-388B24.4, RPL17P2, LINC03040, TPRG1, AL355480.4, AC004953.1, AC098831.4, TRAJ50, RPL12P47, RPL23AP38, NBPF12, IL21R, BIK, RP1-249H1.3, FAUP2, RP11-19G24.2, TESPA1, RPL34P18,
RP5-1106E3.1, MAGEB10, RP3-507I15.1, PTPN22, RP11-302F12.4, OR4A14P, RP11-389O22.4, RPS15AP16, RPS20P21, ELOCP29, PCDH11Y, AC145141.1, JAML, WNT10A, KLRC1, LAIR1, GZMK, ARHGAP9, AC090602.2, TRAJ32, RP11-416H1.1, P2RY8, VWA3B, VAV1, CTC-209L16.1,
RP11-218F4.2, RPS27P25, RPL31P50, RP11-402P6.3, RP11-402P6.4, SNRPFP1, RPL34P1, ARL6IP1P2, POM121L7P, CALM1P2, RP5-1174J21.1, NCF1C, SLC39A5, AC079922.2, RP11-193H5.8, RPL6P27, RPL31P28, RPL23AP73, CIR1P1, SMIM35, ATP1B4, CYTH1, FDX1, RPL37P25, RP13-198D9.4,
HAUS3, FPR1, AC009413.2, RGS2, SUN3, RPS27P22, RP1-273G13.2, RPL18AP15, SCTR, HMGN2P10, H3P44, RGPD1, IGHVII-44-3, RPS20P24, CTD-2186M15.1, CCDC144CP, DGKB, ZNF571, SPOCK2, RPL23AP19, CYCSP23, ITK, RP5-875O13.6, AC093106.6, AC002075.4,
RP11-44D5.1, RP11-486A14.1, RP4-654H19.2, RPL34P6, GZMA, RP11-283C24.2, ILDR1, KRT42P, RPL34P34, ELOCP33, AP006285.1, AP006285.2, RP11-69L16.5, CTC-340A15.1, RP11-820K3.3, NBPF17P, CHN2, RP11-332E4.1, RP11-345J4.6, ODCP, TRAJ5, RPL10P3, RPL37P15, RPS27P14, GPR183,
RP11-216N21.2, RP11-53I6.1, STAT4, TAS2R4, CTB-2L9.1, AC007325.1, RPS15AP18, AC007383.6, TTLL10, FUT3, SAP18P2, AC009362.2, RP11-20O24.1, FXYD3, AC019129.1, ERN2, RP5-882O7.1, FANCD2OS, TDRD6, RP11-156G14.6, RNF43, RP5-837I24.5, AL353662.1, ASGR2, RP11-445N18.3,
RP11-325E5.4, SEC14L4, RP11-405L18.4, RPS15AP17, RP5-1099D15.1, RP3-476K8.4, AC025750.5, ELOBP2, KRT8P30, POLN, ITIH4, RPS19P3, RPS7P7, AOAH, SIDT1, SKAP1, TPSB2, APOBEC3G, CCL22, RPL21P122, IQGAP2, NDUFB9P2, EEF1DP6, GRM7, ZNF721,
RP4-799P18.5, LSMEM1, RPL21P43, RP11-6C10.1, CTB-1048E9.7, FFAR1, FAM133CP, PTMAP8, RPL31P7, RPS18P13, HDC, PTPN2, SLC36A3, SLA2, FBXW10, RP11-25I15.1, RPL10P14, ELOCP2, MPP7, IRF4, NBPF19, AL132640.1, RP11-543P15.1, BTG1, GPR65
